clathrin-coated vesicle cargo loading, AP-1-mediated
Arabidopsis thaliana, Gene Ontology annotations

Formation of a macromolecular complex between proteins of the AP-1 adaptor complex and proteins and/or lipoproteins that are going to be transported by a clathrin-coated vesicle. The AP-1 adaptor protein complex is a component of the cytoplasmic coat found on clathrin-coated vesicles, and binds to sorting signals of cargo to facilitate their trafficking.

Identifier: GO:0035653
Synonyms: cargo loading into clathrin-coated vesicle, AP-1-mediated
Parent terms: is a clathrin-coated vesicle cargo loading
Aspect: biological process
Evidence codes: IPI physical interaction

Genes annotated directly (1):
- HAP13 (Clathrin adaptor complexes medium subunit family protein): acts upstream of or within, IPI with GAMMA-ADAPTIN 1 PMID:23733933
